# Tyrosine-protein kinase, receptor class II, conserved site

Organism: Homo sapiens
Source: Harmonizome dataset InterPro Predicted Protein Domain Annotations
Set type: protein domain
Association: protein-protein domain associations by sequence similarity to domain signatures
Measurement: association by computational motif search

Genes (11):
- ALK (ALK receptor tyrosine kinase)
- DDR1 (discoidin domain receptor tyrosine kinase 1)
- DDR2 (discoidin domain receptor tyrosine kinase 2)
- IGF1R (insulin like growth factor 1 receptor)
- INSR (insulin receptor)
- INSRR (insulin receptor related receptor)
- LTK (leukocyte receptor tyrosine kinase)
- NTRK1 (neurotrophic receptor tyrosine kinase 1)
- NTRK2 (neurotrophic receptor tyrosine kinase 2)
- NTRK3 (neurotrophic receptor tyrosine kinase 3)
- ROS1 (ROS proto-oncogene 1, receptor tyrosine kinase)

Link: https://www.ebi.ac.uk/interpro/entry/IPR002011
